SIX5 (SIX homeobox 5)
Homo sapiens, ChEA3 tissue library, all tissues

Content: genes co-expressed with the factor in samples of this tissue

Co-expressed genes (300):
ERF, SCRIB, INTS1, SLC2A4RG, LZTS2, RHBDF1, ATN1, SCAF1, BCAR1, NCOR2, AGRN, COL18A1, EPHB4, TRIM28, PRR12, CNOT12, PTOV1, ARFGAP1, LAMA5, NFATC4, LRP5, NELFB, CRACR2B, ZNF219, SLC4A2,
FBXL19, TNRC18, MTA1, PLXNB2, TNS2, SREBF1, CPSF1, FOXP4, MLLT1, ZNF205, LTBP4, CCDC74A, PPP1R16A, NACC1, LAMB2, SH3GLB2, CIC, PTBP1, STRN4, FKBP10, BTBD2, ZNF865, TMEM259, RAB11FIP3, CEP170B,
TEAD3, SYMPK, NECTIN2, MYO1C, TAF1C, GPAA1, CASKIN2, PPDPF, ARHGEF17, TAOK2, PLXNB1, BAG6, SACK1H, B4GALT2, TSC2, REPIN1, TRAF7, KHSRP, POLRMT, INPPL1, RTKN, CDC42EP1, MAP3K6, OBSL1, EPS8L2,
NOTCH3, BCAM, ZNF768, HDGF, NHSL3, ZNF358, MBD3, DVL1, GLIS2, LTBP3, PTPRF, CHPF, ACTN4, SLC39A13, SERPINH1, TMEM129, GIPC1, ABL1, SF3A2, SLC25A29, AKT1S1, LRFN4, ZC3H7B, AP3D1, DAPK3,
ATXN2L, NFE2L1, GPC1, AKT1, FBRSL1, SNRNP70, PRRC2A, NEURL4, RHPN1, ZBTB12, SORBS3, SELENON, FEZF2, CLUH, METRN, DAG1, CD151, CENPB, MOGS, CDC42BPB, PTMS, KDELR1, NR2F6, PCGF2, FZD2,
PPP1R12C, PRKCSH, MAZ, ADCY6, BCL9L, PIK3R2, DCAF15, PTPN23, GANAB, TEAD2, VWA1, PIGQ, NME4, CARM1, PTK7, SLC12A4, LSR, RFNG, RBBP8NL, TMEM184B, ADAMTS7, ARHGAP39, HNRNPUL1, NHERF2, U2AF2,
CAPNS1, SEMA3F, PTPA, SYDE1, ISOC2, MARVELD1, FAAP100, MDFI, LMNB2, EPN1, SMO, RHOT2, SMARCD1, SIN3B, C8orf82, CHTF18, SCNN1D, NUMA1, FGFRL1, CNOT3, SGSM2, GPSM1, SLC25A10, HNRNPL, TELO2,
LRRC14, ARHGEF16, TCF3, ANAPC2, FASN, LLGL1, ADAM15, ZNF787, VARS1, DDR1, MFGE8, EEF2, MAFK, PLXNA1, GNB2, DVL2, RNF40, LMF2, RP11-958N24.1, INF2, UBA1, MGAT4B, ZNF598, HCFC1, MAP2K2,
POFUT2, CUL7, PKD1P1, ZFTRAF1, PHRF1, DMPK, MED16, OPLAH, RPS10, CAPN15, ULK1, NUCB1, ZSWIM8, SMTN, DVL3, FSCN1, CTB-50L17.10, TRIOBP, CD81, SETD1A, ARVCF, SDF4, GSK3A, MXRA8, DOCK6,
SH3GL1, RUSF1, SSH3, CD276, RAVER1, PPP1R26, DAB2IP, PNPLA2, SNRPA, SHC1, RING1, PIEZO1, SLC25A1, RPL13, JAG2, RAI1, SRF, JMJD8, SHROOM1, IRF2BP1, PCNX3, SAMD4B, SLC38A10, IDUA, ZDHHC8,
SLC1A5, JUP, NPDC1, CHERP, BOK, KDM5C, EPHB3, PKDCC, SMPD4, LONP1, PFKL, IGFBP2, RAB1B, SNX33, EIF3C, BRAT1, LZTR1, TAF6, NFIC, MEGF8, TMEM94, NDST1, CDK16, MRC2, STK25,
ADGRA2, UPF1, BSG, PDLIM7, HGS, HDAC7, AHDC1, RPS2, TRAF4, SPINDOC, EHMT2, CAMSAP3, ANKRD52, CLPTM1, PLEKHH3, FAM234A, HDLBP, MIB2, CSNK1E, SCAMP4, ZNF444, CDC34, COL16A1, SEPTIN9, CIZ1
